Organism: Bos taurus
Source: Gene Ontology annotations
Aspect: biological process
Evidence codes: IEA electronic annotation; ISS sequence or structural similarity

Genes annotated directly (2):
- PPT1 (palmitoyl-protein thioesterase 1): involved in, IEA; ISS; ISS PMID:8895569
- CLU (clusterin): involved in, ISS

Genes annotated directly: involved in, IEA (4):
BICD1 C3 HIP1 RAB21

Further genes annotated to more specific terms (14):
- ANGPT1 (angiopoietin 1)
- APLN (apelin)
- ARRB1 (arrestin beta 1)
- ARRB2 (arrestin beta 2)
- ATAD1 (ATPase family AAA domain containing 1)
- CD63 (CD63 molecule)
- DGKD (diacylglycerol kinase delta)
- GREM1 (gremlin 1, DAN family BMP antagonist)
- MAGI2 (membrane associated guanylate kinase, WW and PDZ domain containing 2)
- PICK1 (protein interacting with PRKCA 1)
- PLCG2 (phospholipase C gamma 2)
- SELE (selectin E)
- SYK (spleen associated tyrosine kinase)
- TBC1D5 (TBC1 domain family member 5)

GO term: positive regulation of receptor-mediated endocytosis
Any process that activates or increases the frequency, rate or extent of receptor mediated endocytosis, the uptake of external materials by cells, utilizing receptors to ensure specificity of transport.
Identifier: GO:0048260
Synonyms: positive regulation of receptor mediated endocytosis; up regulation of receptor mediated endocytosis; up-regulation of receptor mediated endocytosis; upregulation of receptor mediated endocytosis
Parent terms: is a positive regulation of endocytosis; is a regulation of receptor-mediated endocytosis
Regulates: positively regulates receptor-mediated endocytosis
Child terms with annotated genes: positive regulation of receptor internalization (13); positive regulation of clathrin-dependent endocytosis (1)
